Organism: Homo sapiens
Source: Enrichr library Orphanet Augmented 2021
Set type: genes associated with a disease
Resource: http://www.orphadata.org/

Genes (101):
- PFN2 (profilin 2)
- KIRREL1 (kirre like nephrin family adhesion molecule 1)
- SMARCA1 (SNF2 related chromatin remodeling ATPase 1)
- S100A16 (S100 calcium binding protein A16)
- NR2F2 (nuclear receptor subfamily 2 group F member 2)
- GPX8 (glutathione peroxidase 8 (putative))
- CCN2 (cellular communication network factor 2)
- CCND1 (cyclin D1)
- LIMCH1 (LIM and calponin homology domains 1)
- CAVIN1 (caveolae associated protein 1)
- PARVA (parvin alpha)
- CHST3 (carbohydrate sulfotransferase 3)
- LIFR (LIF receptor subunit alpha)
- RND3 (Rho family GTPase 3)
- PTPRF (protein tyrosine phosphatase receptor type F)
- ERRFI1 (ERBB receptor feedback inhibitor 1)
- MAGI1 (membrane associated guanylate kinase, WW and PDZ domain containing 1)
- YAP1 (Yes1 associated transcriptional regulator)
- NUAK1 (NUAK family kinase 1)
- RBFOX2 (RNA binding fox-1 homolog 2)
- MYO10 (myosin X)
- PLS3 (plastin 3)
- CTTN (cortactin)
- UACA (uveal autoantigen with coiled-coil domains and ankyrin repeats)
- COL4A2 (collagen type IV alpha 2 chain)
- CD276 (CD276 molecule)
- EPB41L1 (erythrocyte membrane protein band 4.1 like 1)
- NAV2 (neuron navigator 2)
- RCN1 (reticulocalbin 1)
- FKBP9 (FKBP prolyl isomerase 9)
- MET (MET proto-oncogene, receptor tyrosine kinase)
- PTPRG (protein tyrosine phosphatase receptor type G)
- SH3D19 (SH3 domain containing 19)
- RAI14 (retinoic acid induced 14)
- LAMB1 (laminin subunit beta 1)
- CALD1 (caldesmon 1)
- ANTXR1 (ANTXR cell adhesion molecule 1)
- PTPN21 (protein tyrosine phosphatase non-receptor type 21)
- AMOTL2 (angiomotin like 2)
- PARD3 (par-3 family cell polarity regulator)
- BCAR1 (BCAR1 scaffold protein, Cas family member)
- APBB2 (amyloid beta precursor protein binding family B member 2)
- SYDE1 (synapse defective Rho GTPase activating protein 1)
- LRIG3 (leucine rich repeats and immunoglobulin like domains 3)
- EPHA2 (EPH receptor A2)
- DDAH1 (dimethylarginine dimethylaminohydrolase 1)
- KITLG (KIT ligand)
- PRRG1 (proline rich and Gla domain 1)
- LAMC1 (laminin subunit gamma 1)
- NXN (nucleoredoxin)
- TJP1 (tight junction protein 1)
- CDC42BPA (CDC42 binding protein kinase alpha)
- TCEAL9 (transcription elongation factor A like 9)
- MYO1B (myosin IB)
- DOCK1 (dedicator of cytokinesis 1)
- MPDZ (multiple PDZ domain crumbs cell polarity complex component)
- FRMD6 (FERM domain containing 6)
- SCARA3 (scavenger receptor class A member 3)
- FERMT2 (FERM domain containing kindlin 2)
- GNG12 (G protein subunit gamma 12)
- COL4A1 (collagen type IV alpha 1 chain)
- PPIC (peptidylprolyl isomerase C)
- SNX7 (sorting nexin 7)
- PTPN14 (protein tyrosine phosphatase non-receptor type 14)
- COL4A5 (collagen type IV alpha 5 chain)
- DAB2IP (DAB2 interacting protein)
- FSTL1 (follistatin like 1)
- TENM3 (teneurin transmembrane protein 3)
- COL12A1 (collagen type XII alpha 1 chain)
- SEPTIN10 (septin 10)
- GNAI1 (G protein subunit alpha i1)
- CNN3 (calponin 3)
- TSPAN6 (tetraspanin 6)
- CAP2 (cyclase associated actin cytoskeleton regulatory protein 2)
- SH3BP4 (SH3 domain binding protein 4)
- ADGRL2 (adhesion G protein-coupled receptor L2)
- TTC23 (tetratricopeptide repeat domain 23)
- FAT1 (FAT atypical cadherin 1)
- CAV1 (caveolin 1)
- FIGN (fidgetin, microtubule severing factor)
- TEAD1 (TEA domain transcription factor 1)
- ENAH (ENAH actin regulator)
- ADCY6 (adenylate cyclase 6)
- LAMB2 (laminin subunit beta 2)
- ROBO1 (roundabout guidance receptor 1)
- EFEMP1 (EGF-like fibulin extracellular matrix protein 1)
- LGR4 (leucine rich repeat containing G protein-coupled receptor 4)
- NCKAP1 (NCK associated protein 1)
- PLOD2 (procollagen-lysine,2-oxoglutarate 5-dioxygenase 2)
- WWTR1 (WW domain containing transcription regulator 1)
- KIAA1217 (KIAA1217)
- FKBP10 (FKBP prolyl isomerase 10)
- EGFR (epidermal growth factor receptor)
- CCN1 (cellular communication network factor 1)
- LARP6 (La ribonucleoprotein 6, translational regulator)
- AADAT (aminoadipate aminotransferase)
- PTPRK (protein tyrosine phosphatase receptor type K)
- TANC1 (tetratricopeptide repeat, ankyrin repeat and coiled-coil containing 1)
- MID1 (midline 1)
- TSPAN12 (tetraspanin 12)
- SNAI2 (snail family transcriptional repressor 2)

Gene set: X-linked osteoporosis with fractures ORPHA:391330
